# mRNA guanylyltransferase activity

Organism: Drosophila melanogaster
Source: Gene Ontology annotations
Aspect: molecular function
Evidence codes: IBA biological aspect of ancestor; IEA electronic annotation; IGI genetic interaction; ISS sequence or structural similarity

Catalysis of the reaction: GTP + (5')pp-Pur-mRNA = diphosphate + G(5')ppp-Pur-mRNA; G(5')ppp-Pur-mRNA is mRNA containing a guanosine residue linked 5' through three phosphates to the 5' position of the terminal residue.

Genes annotated directly (1):
- mRNA-cap (mRNA-capping-enzyme): enables, IGI with UniProtKB:O60942 PMID:28588207; IEA; ISS; IBA

Identifier: GO:0004484
Synonyms: GTP:mRNA guanylyltransferase activity
Parent terms: is a RNA guanylyltransferase activity
